# NuA4/Tip60 HAT complex (human)

Organism: Homo sapiens
Source: Enrichr library CORUM
Set type: subunits of a protein complex or assembly
Resource: http://mips.helmholtz-muenchen.de/genre/proj/corum/

Genes (16):
KAT5, YEATS4, ING3, DMAP1, ACTL6A, VPS72, MEAF6, EP400, MORF4L2, BRD8, TRRAP, RUVBL1, MRGBP, RUVBL2, EPC1, MORF4
